microRNA set: USP3
Species: Homo sapiens
Database: miEAA, NPInter mature

microRNAs (3):
- hsa-miR-10b-3p
- hsa-miR-196b-3p
- hsa-miR-26a-2-3p
